# OXGR1

Organism: Homo sapiens
Source: miEAA, miRTarBase mature

microRNAs (18):
hsa-miR-100-3p hsa-miR-1252-5p hsa-miR-216a-5p hsa-miR-216b-5p hsa-miR-335-5p hsa-miR-371a-5p hsa-miR-371b-5p hsa-miR-372-5p hsa-miR-373-5p hsa-miR-3973 hsa-miR-4635 hsa-miR-520g-3p hsa-miR-520h hsa-miR-548at-5p hsa-miR-6126 hsa-miR-616-5p hsa-miR-651-3p hsa-miR-6864-5p
